FOXE3 (forkhead box E3)
Homo sapiens, ChEA3 tissue library, liver

Content: genes co-expressed with the factor in samples of this tissue

Co-expressed genes (300):
CSH1, CSH2, GH2, CSHL1, PRAMEF2, NUFIP1P1, AC006133.7, DUSP8P2, GARIN2, RP1-72A23.1, DUSP8P1, RP3-422G23.3, PSG3, PSG1, RP11-719N22.1, PSG9, AC139712.1, PATE2, OR4A47, AQP7P1, OR10B1P, RPL17P22, AP000275.64, RP11-379P1.4, AL592183.1,
ABHD17AP1, RBMY2WP, ZFYVE9P1, GXYLT1P4, RP11-1113L8.7, ITGB1BP2, MARK2P12, RP4-761I2.5, HAUS4P1, CYCSP29, FDX1P2, MTND2P4, RP11-402G3.6, ARL2BPP2, HNRNPA1P31, AGAP13P, OR5AN1, RP11-788M5.3, RP5-1087E8.2, AGAP5, RP11-719C20.1, IRAK1BP1, CASKP1, TAF7L, RP3-339A18.3,
AP000641.1, CTB-152G17.5, OR7E155P, CTD-2186M15.1, OSBPL9P4, RP11-88H1.1, RP13-266I11.1, ZNF433, LGALS13, RP11-814E24.3, RSL24D1P5, RP3-393E18.3, ASXL3, CTD-2370N5.3, HRC, RPS15AP27, MTND2P32, CHAMP1, PATL2, MANEA, RPS12P18, CYP4F8, GNA14, PCGF6, PSG4,
AK4P6, RP11-56H16.1, AP000889.1, PAQR3, OPRPN, RP11-75L1.6, PDC, MTCO2P15, ZBTB6, AP000654.5, SSC4D, CTA-292E10.7, CTC-436P18.5, C16orf78, ZC3H13, RP11-326C3.16, RP11-224O19.5, ZKSCAN2, EBI3, LRRC37B, GAPDHP16, HEATR6, MTCYBP24, RPSAP64, FRG2B,
LLNLF-176F2.1, MAP10, AFG1L, RPS23P5, AP001425.14, CFAP144P1, OR5K2, ZNF697, FAM149B1P1, AC006461.2, ZMYM6, F8A1, LACC1, AKAIN1, SMN2, RP11-155G15.3, CARF, RP5-1033H2.1, DRC4, CEP104, CMTM8, LGALS14, TRAV26-2, OR2B7P, PSG5,
RP11-114N19.5, CTC-534B23.1, RP11-579O24.1, CTB-54O9.9, PPIP5K1, SNRPGP15, ADAM12, PPP4R4, RP11-184B22.2, RP11-640N20.1, AC016753.1, RPL21P44, HIGD1AP9, TMEM67, RP11-872D17.8, USP32P2, RP11-253I19.4, SAP30L, ZMPSTE24, MOK, CTC-370J7.1, RP11-71C5.2, RP11-685B14.3, RP11-574M7.2, RP11-314N2.2,
UMAD1, RP11-609L3.2, RBM48, LLNLF-173C4.1, TAF12, HEPHL1, PLPP5, OTUD6B, ZNF662, VHLL, AC093142.2, ST6GALNAC3, NELFA, BNIP3P13, MARCHF1, RP11-802O23.4, GABPA, RP11-568K15.2, AC024082.3, OSBPL1A, RP11-123J14.1, DDX51, HMG20A, PSG8, RP11-419L20.2,
MTATP6P25, RTBDN, SLC9B2, RP11-108M9.5, DPH5, LRRCC1, SUMO2P16, SERPINI2, RP11-269G24.8, ARMC1, E2F6, SEC61A2, FRAT2, RP11-125F14.2, AL138706.1, AC004980.9, UBE2V2P4, ATP6V0E1P2, PLAC1, ZNF862, SNRPGP5, RARS2, RP11-472F19.1, TMEM242, RP11-255M6.1,
NDUFB4P8, AGAP6, ALG9, RANGRF, SEPTIN7P8, ZNF367, RP3-384D21.2, GRAP, MCMDC2, SFT2D3, BMAL1, RP11-514P8.6, RP11-513O17.1, NOSTRIN, AP000322.53, CH507-396I9.3, FAM76B, OR10J6P, SPCS2, SLC44A1, SUPT20H, RP11-730B22.1, CHM, NAMPT, CYP2AC1P,
CECR7, NXF5, SURF6, RP5-1047A19.6, PAPPA, PYROXD1, CCN6, SLC35B1, ZNF736, CT45A11P, ZNF436, ARHGAP24, RP11-32P22.1, RP11-426K3.1, AC064836.3, MT1A, GPAA1P2, RXYLT1, RANBP6, RP11-132G19.3, S1PR2, TRIML1, C9, RP11-331H2.4, RP11-550A18.1,
ASB12, SLC25A46, GPR37, MT-ND5, MRPL1, PRRG1, GPHRA, UBR3, CTB-16J4.1, AC006077.4, MTND5P16, LL0XNC01-116E7.1, ZNF596, OR2S1P, CHI3L1, WWP1P1, RPL7P43, RP4-603I14.3, AC016629.7, PFN1P2, RCN1P2, ABT1, RP13-210D15.8, TRAPPC14, NUS1,
SHLD2P1, RAB23, RPL26P9, RP11-616K6.1, EIF4A1P11, GTF2IRD2P1, CHRNE, CYLC2, WDR19, AMN1, TRAM1, TXNDC9, SAXO6, PRELID1P4, RP11-252A24.8, RP1-228P16.1, CLDN22, XRCC2, CYP46A1, AC011998.2, USB1, SETD1A, RP11-155G14.1, BCLAF1P1, MTRR
